microRNA set: GO0017148 negative regulation of translation
Species: Mus musculus
Database: miEAA, miRWalk GO mature

microRNAs (22):
- mmu-miR-30e-5p
- mmu-miR-297a-5p
- mmu-mir-132
- mmu-miR-124-3p
- mmu-miR-301b-3p
- mmu-miR-149-5p
- mmu-miR-190a-5p
- mmu-miR-132-3p
- mmu-miR-136-5p
- mmu-miR-223-3p
- mmu-miR-24-3p
- mmu-miR-324-3p
- mmu-let-7b-5p
- mmu-miR-362-5p
- mmu-miR-9-5p
- mmu-miR-425-5p
- mmu-miR-19b-3p
- mmu-miR-7b-5p
- mmu-miR-541-5p
- mmu-miR-17-5p
- mmu-miR-758-3p
- mmu-miR-34b-5p
